Gene-disease associations from all sources, text mining included, DisGeNET
Organism: Homo sapiens
Each line gives the genes, then the name.

GSS, OPLAH -> Gluthathione synthetase deficiency
GYS2 -> Glycogen Storage Disease 0, Liver
GYS1 -> Glycogen Storage Disease 0, Muscle
AGL -> Glycogen Storage Disease IIIA
AGL -> Glycogen Storage Disease IIIB
GAA, AGL -> Glycogen Storage Disease IIIC
PHKB -> Glycogen Storage Disease IXB
PHKG2, PHKA2 -> Glycogen Storage Disease IXC
GAA, TNNT2, SI, MGAM -> Glycogen Storage Disease Type II, Infantile
GAA, TNNT2 -> Glycogen Storage Disease Type II, Juvenile
ALDOA -> Glycogen Storage Disease XII
ENO3 -> Glycogen Storage Disease XIII
PGM1, ITGB3BP, IGFBP3 -> Glycogen Storage Disease XIV
PRKAG2 -> Glycogen Storage Disease of Heart, Lethal Congenital
PHKA2, PHKA2-AS1 -> Glycogen Storage Disease, Type IXA2
PHKA1, PHKG1 -> Glycogen Storage Disease, Type IXD
SLC2A4 -> Glycogen storage disease type Id
PGAM2, DBNL -> Glycogen storage disease type X
PHKA2 -> Glycogen storage disease, type IXA
GYS2, CPLANE1 -> Glycogen synthase deficiency
PTEN -> Glycogenic acanthosis
ITGA2 -> Glycoprotein IA Deficiency
NEU1 -> Glycoprotein Storage Disease
GP6 -> Glycoprotein VI deficiency
PIGM, PIGW, PIGY, KCNJ10, PIGN -> Glycosylphosphatidylinositol deficiency
GSS -> Glyoxalase deficiency
HEXA, OGA, FCGRT, HEXD -> Gm2-Gangliosidosis, Variant B1
LGALS3BP, COX1, PDR, PPIG, AMZ1 -> Gnathostomiasis
IFNG -> Goatpox
KIFBP, KAT6B -> Goldberg-Shprintzen megacolon syndrome
MAT2B, TXNRD3 -> Goldblatt's kidney
NR2E3 -> Goldmann-Favre syndrome (disorder)
FMR1, NR5A1 -> Gonadal Agenesis
WT1, DHH -> Gonadal dysgenesis with female appearance, male
MYRF, ERCC6, BMP15 -> Gonadal hypoplasia
AR -> Gonadal neoplasm
WT1 -> Gonadal tissue inappropriate for external genitalia or chromosomal sex
FOXL2, GFRA2, CXCL8, PRL, BRD2 -> Gonadotroph adenoma
ANOS1, FGFR1, SERPINA4, PROK2, PROKR2 -> Gonadotropin releasing factor deficiency
SAMSN1 -> Gonarthrosis
